ZSCAN5B (zinc finger and SCAN domain containing 5B)
Homo sapiens, ChEA3 tissue library, ovary

Content: genes co-expressed with the factor in samples of this tissue

Co-expressed genes (300):
NLRP5, PSG6, NEUROD4, AXDND1, PMS2, LRRC74A, OR52E8, CTAGE10P, RTL4, SERPINB11, OR2T7, NEFM, MPL, MORF4L1P1, GOLGA6B, OR2AG1, DAO, PLET1, RP11-313I2.7, GPR139, GPX5, OR13D1, FOXD4L5, OR56A3, PASD1,
NXF4, PPFIA2, UMOD, RP11-707M1.9, CR1L, GABRR3, ZNF285CP, PSKH2, PRAMEF20, NHLH2, AKR1C6P, OR5W2, NXF5, PRAMEF22, SAXO1, GRXCR2, OR52B1P, TRIM43B, REXO1L6P, ADGRG7, GHRHR, CTD-3187F8.12, LALBA, CHIA, OR6K6,
BTG4, OCM, SLC22A10, OR7E145P, OR6Y1, IL36B, PRAMEF10, DNASE2B, KIR3DL2, OR52E2, PGLYRP3, RP11-160C18.2, ADAD1, PLPPR1, DEFB119, PZP2P, SLC9C1, CTAGE1, OR2L5, TRIM64C, RP11-526D8.7, RP11-119D9.4, SPO11, IL9, CTD-2132H18.5,
OCM2, SPATA31A3, RGPD6, OR56B1, KRTAP21-1, OR6M1, KIR2DP1, OR2L2, PRAMEF30P, SEMG2, CLEC12A, OR1E2, HNRNPCL3, OR2T1, ZNF705EP, KIR2DL2, ACCSL, SPDYE22P, PRAMEF15, SPDYE7P, OR14I1, RP11-439M15.1, PRAMEF6, RETNLB, ZNF705CP,
PRAMEF31P, AQP7P5, FRG2EP, LRRC53, ENTHD1, TCP11X1, OR51K1P, DEFB108B, OR2T27, OR4K15, IGKV1OR2-118, OR52I2, CH17-262O2.2, KIR3DP1, DEFB108E, OR4K11P, KRTAP11-1, RSPO2, CCDC63, OR2W1, AC079395.1, RP11-137P24.5, BPIFC, ERVV-1, HNRNPA3P13,
SLC6A5, TPTE2P1, AC125634.1, GJA10, BPIFB6, TARDBPP2, LRRC72, OR2M4, SLC22A24, OR4H12P, CFAP141, BMS1P9, OR51G1, CABP5, OR2M2, PSG11, RFX6, OR56A5, OR51T1, GOLGA8F, RP11-114H24.2, RP11-163O19.10, GOLGA6D, OR6C75, SLC25A31,
SPATA31A1, OR10J3, OR4K8P, CABS1, NUTM1, UBTFL5, OR1L8, POTEB, DDX4, LIPM, OR4K2, RP11-632K20.2, RHAG, OR2L13, OR10D4P, CXorf51B, OR6N2, ZNF840P, OR2M3, OR6K2, UBE2U, OR2T6, TOPAZ1, GSTA7P, BMX,
CYP2AC1P, MEP1B, TSBP1, AC006548.19, GOLGA8EP, RP11-1378G18.1, SLC15A5, LGALS16, C2orf78, OR1L4, DGAT2L6, GSTA6P, MUSK, PRAMEF25, OR56B4, OR51M1, OR4F4, CYLC1, WDR64, OR2AK2, RP11-213G2.3, DEFB115, AC004980.8, ZNG1E, RP11-56P9.11,
NF1P2, TRIM53CP, RP13-157F18.2, UOX, IL22, GTF2IP3, ZNF705B, OR2H1, RP11-744H18.1, KIR3DL1, USP17L11, MAS1L, DEFB104B, ABCA9, PPIAL4F, SMG1P1, OR10H4, IFNA4, BPI, NCAN, NF1P7, OR2L3, UGT2B28, TCP11X2, DEFB107B,
CDH12P2, RP11-216M21.8, TEX28, OR10J1, SPATA22, OR5BS1, RP5-836E8.1, OR7E37P, PTPN20CP, OR4G2P, GOLGA8DP, BMS1P3, OR1L1, OR8A1, CH17-264B6.4, DEFB109B, OR1D2, HNRNPA3P5, OR4M1, CASP1P2, SPZ1, OR2T2, OR4N3P, GUCY2F, FER1L6,
MS4A12, TPTE2, AC108938.3, TCP11X3P, OR10A5, IFNA10, DEFB116, MTND5P8, CCDC196, OR2T4, OR6C3, ZNF733P, INTS4P2, ADAM7, MUC17, UGT2A2, SEPTIN14P1, SPAG11A, OR2J2, SEMG1, SLC9B1P4, TRIM51CP, SPATA16, ASIC5, UGT2B24P,
NPIPB9, MBD3L3, SLC26A5, RP11-1396O13.14, OR4F21, PPIAL4E, TMPRSS11F, CIMIP6, OR52A4P, TRIM77BP, NLRP9, CTD-2299I21.1, DEFB121, CPO, WFDC9, OR6C4, OR10A4, ST13P12, SMR3B, ZP2, C1orf105, TRIM49C, DEFB105B, RP11-51L5.4, MYO1H
